Disease: keratoconjunctivitis
Species: Rattus norvegicus
Database: Rat Genome Database disease ontology annotations
Description: Simultaneous inflammation of the cornea and conjunctiva.
Identifier: DOID:9368
Parent terms: is a keratitis; is a conjunctivitis
Child terms with annotated genes: punctate epithelial keratoconjunctivitis (1); keratoconjunctivitis sicca (11)
Evidence codes: ISO sequence orthology

Genes annotated directly (3):
- Muc16 (mucin 16, cell surface associated): ISO PMID:18782111
- Muc5ac (mucin 5AC, oligomeric mucus/gel-forming): ISO PMID:18782111
- Tlr2 (toll-like receptor 2): ISO PMID:15875531

Further genes annotated to more specific terms (11):
- Il6 (interleukin 6)
- Muc4 (mucin 4, cell surface associated)
- Ccr5 (C-C motif chemokine receptor 5)
- Nrtn (neurturin)
- Scn8a (sodium voltage-gated channel alpha subunit 8)
- Tnf (tumor necrosis factor)
- Adss1 (adenylosuccinate synthase 1)
- Ccl20 (C-C motif chemokine ligand 20)
- Sack1h (scaffolding CK1 anchoring protein H)
- Ugp2 (UDP-glucose pyrophosphorylase 2)
- Afg3l2 (AFG3 like matrix AAA peptidase subunit 2)
